GO term: inositol hexakisphosphate 6-kinase activity
Species: Aspergillus nidulans FGSC A4
Database: Gene Ontology annotations
Description: Catalysis of the reaction: ATP + 1D-myo-inositol hexakisphosphate = ADP + 6-diphospho-1D-myo-inositol (1,2,3,4,5)pentakisphosphate.
Identifier: GO:0000831
Parent terms: is a inositol hexakisphosphate kinase activity
Aspect: molecular function
Evidence codes: IEA electronic annotation

Genes annotated directly (1):
- ANIA_05797 (inositol polyphosphate kinase VIP1): enables, IEA
